chemical compound accumulation: decreased (1-phosphatidyl-1D-myo-inositol 3-phosphate)
Saccharomyces cerevisiae S288C, Saccharomyces Genome Database phenotype annotations

Parent terms: is a chemical compound accumulation: decreased

Genes whose perturbation gives this phenotype (4):
- SAC1 (phosphatidylinositol-3-phosphatase SAC1): unspecified, classical genetics PMID:11792713
- VPS30 (beclin 1): null, classical genetics PMID:12244127
- VPS38 (Vps38p): null, classical genetics PMID:12244127
- YMR1 (phosphatidylinositol-3-phosphatase YMR1): overexpression, classical genetics, 25% decrease relative to wildtype PMID:15169871
